Organism: Mus musculus
Source: Alliance of Genome Resources curated wild-type expression
Aspect: anatomical structure

Genes expressed here (30):
- Acta2 (actin alpha 2, smooth muscle, aorta): (TS25, RNA in situ); (TS25, RNA in situ) PMID:21905163
- Actg2 (actin, gamma 2, smooth muscle, enteric): (TS25, RNA in situ) PMID:21905163; (TS25, RNA in situ)
- Axin2 (axin 2): (TS25, RNA in situ)
- Dnmt1 (DNA methyltransferase 1): (TS26, RNA in situ)
- Dnmt3a (DNA methyltransferase 3A): (TS25, RNA in situ) PMID:21905163; (TS25, RNA in situ)
- Dnmt3b (DNA methyltransferase 3B): (TS28, RNA in situ); (TS26, RNA in situ)
- Ets1 (Ets proto-oncogene 1, transcription factor): (TS25, RNA in situ)
- Fzd7 (frizzled class receptor 7): (TS25, RNA in situ)
- Ilf3 (interleukin enhancer binding factor 3): (TS25, RNA in situ); (TS25, RNA in situ) PMID:21905163
- Itga4 (integrin alpha 4): (TS25, RNA in situ)
- Jag1 (jagged 1): (TS25, RNA in situ); (TS25, RNA in situ) PMID:21905163
- Kdm1a (lysine (K)-specific demethylase 1A): (TS27, RNA in situ); (TS25, RNA in situ); 2 more
- Pdgfrb (platelet derived growth factor receptor, beta polypeptide): (TS25, RNA in situ); (TS25, RNA in situ) PMID:21905163
- Pelo (pelota mRNA surveillance and ribosome rescue factor): (TS25, RNA in situ) PMID:21905163; (TS25, RNA in situ)
- Ptk2 (PTK2 protein tyrosine kinase 2): (TS25, RNA in situ) PMID:21905163; (TS25, RNA in situ)
- Rac1 (Rac family small GTPase 1): (TS25, RNA in situ) PMID:21905163; (TS25, RNA in situ)
- Rgs5 (regulator of G-protein signaling 5): (TS25, RNA in situ); (TS25, RNA in situ) PMID:21905163
- Rspo1 (R-spondin 1): (TS25, RNA in situ)
- Rspo2 (R-spondin 2): (TS25, RNA in situ)
- Rspo4 (R-spondin 4): (TS28, RNA in situ); (TS25, RNA in situ)
- Snai1 (snail family zinc finger 1): (TS25, RNA in situ)
- Snai2 (snail family zinc finger 2): (TS25, RNA in situ); (TS25, RNA in situ) PMID:21905163
- Twist1 (twist basic helix-loop-helix transcription factor 1): (TS25, RNA in situ)
- Twist2 (twist basic helix-loop-helix transcription factor 2): (TS25, RNA in situ)
- Wnt16 (WNT family member 16): (TS25, RNA in situ)
- Wnt5a (WNT family member 5A): (TS25, RNA in situ); (TS28, RNA in situ)
- Wnt5b (WNT family member 5B): (TS25, RNA in situ); (TS28, RNA in situ)
- Wnt9a (WNT family member 9A): (TS25, RNA in situ); (TS28, RNA in situ)
- Wt1 (WT1 transcription factor): (TS25, RNA in situ) PMID:21905163; (TS25, RNA in situ)
- Zeb2 (zinc finger E-box binding homeobox 2): (TS25, RNA in situ)

Structure: muscularis mucosa of dorsal pelvic urethra of male
The muscularis mucosa of dorsal pelvic urethra of male (TS:25-TS:28) is a thin, discontinuous layer comprised of wisps of smooth muscle, located between the lamina propria and the submucosa. Expresses markers of smooth muscle including ACTA2-protein and smooth muscle alpha actin (Acta2), desmin and actin.
Identifier: EMAPA:32312
Parent terms: part of mesenchymal layer of dorsal pelvic urethra of male; part of muscularis mucosa of pelvic urethra of male
